GO term: RNA-directed DNA polymerase activity
Species: Caenorhabditis elegans
Database: Gene Ontology annotations
Description: Catalysis of the reaction: a 2'-deoxyribonucleoside 5'-triphosphate + DNA(n) = diphosphate + DNA(n+1); RNA-template-directed extension of the 3'-end of a DNA strand by one deoxynucleotide at a time.
Identifier: GO:0003964
Parent terms: is a DNA polymerase activity
Child terms with annotated genes: telomerase activity (1)
Aspect: molecular function
Evidence codes: IEA electronic annotation

Genes annotated directly (1):
- trt-1 (Telomerase reverse transcriptase): enables, IEA
